Organism: Mus musculus
Source: Gene Ontology annotations
Aspect: biological process
Evidence codes: IMP mutant phenotype

Genes annotated directly (2):
- Adamtsl2 (ADAMTS-like 2): acts upstream of or within, IMP PMID:25762570
- Hoxa5 (homeobox A5): acts upstream of or within, IMP (results in development of lobar bronchus epithelium) PMID:9441679

Further genes annotated to more specific terms (3):
Agr2, Cmtm6, Spdef

GO term: lobar bronchus epithelium development
The biological process whose specific outcome is the progression of a lobar bronchus epithelium from an initial condition to its mature state. This process begins with the formation of the lobar bronchus epithelium and ends with the mature structure. The lobar bronchus epithelium is the tissue made up of epithelial cells that lines the inside of the lobar bronchus.
Identifier: GO:0060481
Parent terms: is a lung epithelium development; part of lobar bronchus development
Child terms with annotated genes: lung goblet cell differentiation (4)
